cleft palate-lateral synechia syndrome
Mus musculus, Alliance of Genome Resources disease annotations

A physical disorder that is characterized by fusion of maxilla and mandible.

Identifier: DOID:0080313
Synonyms: CPLS Syndrome; syngnathia
Parent terms: is a physical disorder; is a syndrome; is a Jaw Abnormalities; is a Mouth Abnormalities
Evidence codes: TAS traceable author statement

Associated genes (1):
- Bmp4 (bone morphogenetic protein 4): implicated, TAS (Tg(CAG-Bmp4,-EGFP)1Ypc) PMID:24785830
